Regulator: Msx1 (msh homeobox 1)
Species: Mus musculus
Database: RegNetwork

Targets (540):
mmu-miR-3066-3p, Dlx2, Slc25a17, BC021891, 4930544M13Rik, mmu-miR-323-3p, Hspb6, Mir5119, mmu-miR-218-5p, Mir6395, Mir5114, mmu-miR-551b-3p, Pip4p2, Trmt1l, mmu-miR-873a-3p, Mir758, mmu-miR-107-3p, mmu-let-7i-3p, mmu-miR-494-3p, Pkhd1, Mir299a, Trim42, mmu-miR-211-3p, Gm5547, Rnf2,
Klk11, mmu-miR-3572-5p, Arih2, Mir6353, Flrt2, Sln, Banp, Smagp, Mir1928, Fig4, Sall3, Tmem59l, Kmt2a, mmu-miR-5620-3p, Fermt2, Shh, Dbhos, Hsd3b7, Terb1, Otof, Ccdc18, Srf, Mir2136, Cblb, Myo1c,
Tmem64, mmu-miR-466a-5p, Lrp12, Msx1, Vsnl1, mmu-miR-128-3p, Mir5118, Lrrc20, mmu-miR-3572-3p, Ttc24, Tmem238, Pcdhga7, mmu-let-7b-3p, mmu-let-7c-5p, Mcts1, C8a, mmu-miR-3074-5p, Osbp, Mir718, 4930419G24Rik, mmu-miR-299a-3p, mmu-miR-467d-5p, Mir691, Mrln, Elavl2,
Cul9, Chst1, Tspan6, Pitx2, mmu-miR-468-5p, mmu-miR-184-3p, mmu-miR-345-3p, mmu-miR-5129-3p, Helq, Sytl3, mmu-miR-3063-3p, Atxn1, Ccnd1, Zmynd8, Wfikkn1, Senp8, mmu-miR-873a-5p, mmu-miR-341-5p, Bmal2, mmu-let-7i-5p, Ctxn3, mmu-miR-466p-3p, 4930579G18Rik, Dnajc22, Mcm9,
Ptf1a, mmu-miR-5132-5p, mmu-miR-28a-3p, mmu-miR-881-3p, mmu-miR-1188-5p, mmu-miR-1940, mmu-miR-380-5p, Cga, Hectd3, Tmem132e, mmu-miR-344e-5p, Atg4b, Maged1, Bpi, E030018B13Rik, Gm6812, Vcpip1, Pfdn2, Zpld1, Inhba, Plb1, mmu-miR-5132-3p, Slc35e1, Dixdc1, Mir5129,
Hcfc1r1, Mir329, Mc1r, mmu-miR-875-3p, Tbp, Rictor, Tut1, Kctd12, Usp40, mmu-miR-181a-5p, Lhx6, Idh1, Wdr11, Ablim3, Katnbl1, Mir1197, Mir1903, Mir380, Ptpn5, mmu-miR-6540-5p, 4930544D05Rik, mmu-miR-741-3p, mmu-miR-3074-2-3p, mmu-miR-3102-3p.2-3p, mmu-miR-5620-5p,
Nyap2, mmu-miR-669a-3p, mmu-let-7c-2-3p, Tle4, Rpp21, Plcg1, 2210408F21Rik, Mir6387, Fgg, mmu-miR-218-2-3p, Pde1c, Fam72a, Sertm2, Rttn, Rrp8, mmu-miR-679-3p, S100z, Vasn, Gm1653, Il16, mmu-miR-669p-5p, Grk6, Cherp, Mir1940, Or1j1,
Peli1, Zfand5, Nap1l1, Mllt6, Sipa1, Bscl2, Mc4r, Nfia, mmu-miR-24-3p, Pde10a, 3110039M20Rik, mmu-miR-3107-5p, Prkra, Lingo4, mmu-miR-669c-3p, Mir467h, mmu-miR-503-5p, Mir5099, Tnrc18, Tle5, Nodal, mmu-miR-297c-3p, mmu-miR-494-5p, Ddx51, Stard5,
Mir6407, Frey1, mmu-miR-329-5p, Arx, Teshl, Sox3, Papolb, Cpne9, Samd1, Pcgf2, Myt1, Agap2, mmu-miR-3084-5p, Ndn, Mir27b, 4930434J06Rik, Nrp1, Marcks, Pcdh9, Styxl2, mmu-miR-208b-3p, Wnt1, mmu-miR-380-3p, 4930545E07Rik, Serinc2,
Kcnk4, Herpud2, A830019L24Rik, mmu-miR-344e-3p, Cyp39a1, mmu-miR-7a-2-3p, Acap1, mmu-miR-23b-5p, mmu-miR-411-5p, mmu-miR-7a-5p, mmu-miR-490-3p, Zbtb8a, mmu-miR-490-5p, Golga1, Snora47, Gm19395, Setd7, En1, Lhx2, mmu-miR-467a-3p, Gm614, Wnt10a, Ebf3, mmu-miR-138-1-3p, mmu-miR-3079-3p,
Crls1, mmu-miR-3066-5p, Cckbr, Uqcc5, Cltc, mmu-miR-138-5p, Mir6374, mmu-miR-463-3p, 1700110C19Rik, mmu-miR-758-5p, Rap1gap, Spink10, Hmgcl, mmu-miR-878-3p, Col27a1, Pcdh18, Disp3, Cdhr1, Snrnp40, Ccdc13, mmu-miR-3108-5p, Id1, mmu-miR-23b-3p, Tnf, Insyn2a,
mmu-miR-323-5p, Pou2f1, mmu-miR-181b-2-3p, Mir323, mmu-miR-107-5p, Tvp23a, Zbed3, Mir6402, mmu-miR-3102-5p, Bcar3, Snd1, Ing3, Fermt3, E130304I02Rik, Atp13a1, 1700008J07Rik, Tagap, Pnp, Tatdn1, mmu-miR-184-5p, H1f1, Sall1, Adcy1, Mir411, Gpr174,
mmu-miR-503-3p, Scrt1, Cpeb4, mmu-miR-3095-5p, mmu-miR-211-5p, 3110056K07Rik, Hoxaas3, Ccnb2, mmu-miR-329-3p, Nfil3, Lima1, 0610030E20Rik, mmu-miR-466p-5p, Thsd7b, Taf5, Hoxa5, Fscn2, Rnf207, mmu-miR-206-3p, Zg16, AI854703, mmu-miR-181a-2-3p, Jkamp, Eif1ax, mmu-miR-467d-3p,
H1f5, D830032E09Rik, mmu-let-7b-5p, Atxn7l1, Capza1, mmu-miR-337-3p, mmu-miR-351-5p, mmu-miR-6540-3p, Six3os1, mmu-miR-3065-5p, Maf, Dlg3, Alkbh3, mmu-miR-466b-3p, Osgep, Snrpc, Actl7a, Lcn10, Cbfa2t3, mmu-miR-467a-5p, mmu-miR-337-5p, mmu-miR-27b-3p, Grik5, Spg11, Mir679,
Atg13, mmu-miR-181b-5p, Zfp703, mmu-miR-365-3p, Osr2, Mir1893, Mir6359, Mc3r, Prkag2, Sema6a, Ly75, Cilk1, Mir5124a, mmu-miR-3108-3p, Mir669n, Mir5130, Mir599, Trerf1, Mir6391, Pcsk1, Foxg1, Pex5l, mmu-miR-467e-3p, mmu-miR-669p-3p, Mir5128,
Abra, mmu-miR-322-5p, Hspa4, mmu-miR-540-5p, Dab2, Mir1900, Reep4, Nr4a2, mmu-miR-5109, mmu-miR-1197-3p, Dctpp1, mmu-miR-206-5p, mmu-miR-665-5p, Pcdhgb4, Hotair, mmu-miR-1224-3p, Lrrtm2, mmu-miR-875-5p, Gtpbp2, Nfkbie, Mir3970, mmu-miR-299a-5p, mmu-miR-5129-5p, Efnb3, mmu-miR-411-3p,
mmu-miR-880-3p, 1700067K01Rik, Map3k2, Nol4l, Mir1946b, Evx2, Myod1, Rplp2-ps1, Gbe1, mmu-miR-124-5p, mmu-miR-28a-5p, mmu-miR-468-3p, Mir494, mmu-miR-1197-5p, Mir23b, Dab1, Mir1898, Dcdc2c, Efr3b, mmu-miR-466b-5p, Arid5b, mmu-miR-758-3p, mmu-miR-3102-3p, mmu-miR-341-3p, Dmrta2,
Mc5r, Mir6400, Bhlhe40, mmu-miR-190b-3p, H1f4, mmu-miR-365-2-5p, Mir6405, Mir5098, mmu-miR-124-3p, mmu-miR-741-5p, mmu-miR-1224-5p, Mtnap1, Il2rg, mmu-miR-24-1-5p, Fgf4, Nol4, mmu-miR-665-3p, mmu-miR-7b-3p, Kctd18, mmu-miR-551b-5p, Pcdhb3, Scml4, mmu-miR-3063-5p, Gpr12, mmu-miR-3084-3p,
Lin28a, mmu-miR-128-2-5p, mmu-miR-7b-5p, Upp2, mmu-miR-3065-3p, Odam, Mir28b, Mir1896, mmu-miR-679-5p, Mir705, A230028O05Rik, Ccar2, Spats1, mmu-miR-5105, Adcy8, Ccar1, Mir6396, Pabpc6, Cabs1, Il1rapl1, Tnfaip2, mmu-miR-684, mmu-miR-466a-3p, Mir681, Banf1,
mmu-miR-297c-5p, mmu-miR-878-5p, Cep120, Sftpa1, Sipa1l1, Fam20b, mmu-miR-3079-5p, mmu-miR-3102-5p.2-5p, mmu-miR-1188-3p, Mir24-1, Cisd1, LOC106740, mmu-miR-669c-5p, Mecom, mmu-miR-27b-5p, Hand2, Pax9, Crem, mmu-miR-467e-5p, mmu-miR-190b-5p, Arl6ip5, mmu-miR-540-3p, Elmod3, mmu-miR-208b-5p, Chrm2,
Entrep3, Hivep2, mmu-miR-153-3p, mmu-miR-463-5p, Mir124a-2, Mitf, Kctd5, Lcorl, Mybl1, Lsm14b, Lrrc14, Spag16, Tcf7l1, Slc6a14, Pyy, mmu-miR-3107-3p, Bckdk, Bahcc1, mmu-miR-345-5p, mmu-miR-322-3p, mmu-miR-3095-3p, Nr2f1os, Ezh2, Gm3279, mmu-miR-880-5p,
Trp53, mmu-miR-153-5p, Speg, mmu-miR-669a-5p, Rybp, Fgf17, Tkfc, mmu-miR-881-5p, Bub1, Fars2, Plekha5, Drgx, Ercc6l2, Hspa4l, mmu-miR-351-3p
